Gene set: Inh L1-2 Vip Ptger3 (id:283)
Species: Homo sapiens
Database: Enrichr library HuBMAP ASCT plus B augmented w RNAseq Coexpression
Set type: marker genes of a cell type
Resource: https://hubmapconsortium.github.io/ccf-asct-reporter/

Genes (102):
ADCY5, ADCYAP1R1, ADGRB3, ADGRL3, ADGRV1, AGAP1, ASTN1, ASXL3, ATRNL1, BRINP1, CADM2, CADPS, CLVS2, CNTN2, CPE, CSRNP3, CTNND2, DCLK1, DLG2, EFNB3, EPHA7, ERBB4, ERC2, FAM13C, FNBP1L,
GAP43, GPRC5B, GRIA2, GRID2, GRIK3, GUCY1A2, HMGCLL1, ID4, KALRN, KCNH8, KCNT2, KIF1A, KIF1B, LINGO1, LRFN5, LRRC4C, LRRTM1, LRRTM3, MAGI1, MAP1B, MAP2, MAP6, MAPK10, MAPK4, MEGF10,
MPDZ, NBEA, NLGN4X, NRG3, NRXN1, OPCML, PARD3B, PBX1, PCDH17, PCDH19, PCDH8, PCDHA11, PCDHA3, PCDHA6, PCDHB15, PCDHB3, PCDHB4, PCLO, PDZRN3, PHYHIPL, PLP1, PLPPR1, PLPPR5, PPFIA2, PPP1R9A,
PTN, PTPN5, PTPRD, PTPRT, PTPRZ1, RGS7BP, ROBO2, SEMA5B, SEMA6A, SEMA6D, SHISA6, SHROOM2, SNAP91, SORCS1, ST8SIA3, STMN2, SYT10, SYT4, TCEAL5, TMEM178A, TMEM200C, TOX3, TRIL, TRIM2, UNC5D,
WASF3, ZNF423
